Organism: Mus musculus
Source: Gene Ontology annotations
Aspect: molecular function
Evidence codes: IEA electronic annotation; ISO sequence orthology; ISS sequence or structural similarity

Genes annotated directly (1):
- Cdk9 (cyclin dependent kinase 9): enables, ISS; IEA; ISO

GO term: histone H1-4S187 kinase activity
Catalysis of the reaction: histone H1-4-serine (position 27) + ATP = histone H1-4-phosphoserine (position 27) + ADP.
Identifier: GO:0140191
Parent terms: is a protein serine/threonine kinase activity; is a histone H1 kinase activity
